GO term: cellular detoxification of nitrogen compound
Species: Macaca mulatta
Database: Gene Ontology annotations
Description: Any cellular process that reduces or removes the toxicity of nitrogenous compounds which are dangerous or toxic. This includes the aerobic conversion of toxic compounds to harmless substances.
Identifier: GO:0070458
Synonyms: cellular detoxification of nitrogenous compound
Parent terms: is a detoxification of nitrogen compound; is a cellular detoxification; part of cellular response to stress
Aspect: biological process
Evidence codes: IEA electronic annotation

Genes annotated directly: involved in, IEA (4):
TST GSTM2 GSTM4 MTARC1
